# Mendelian susceptibility to mycobacterial diseases due to complete ISG15 deficiency ORPHA:319563

Organism: Homo sapiens
Source: Enrichr library Orphanet Augmented 2021
Set type: genes associated with a disease
Resource: http://www.orphadata.org/

Genes (101):
- ADPRS (ADP-ribosylserine hydrolase)
- AGTRAP (angiotensin II receptor associated protein)
- AIP (AHR interacting HSP90 co-chaperone)
- APRT (adenine phosphoribosyltransferase)
- ARPC1B (actin related protein 2/3 complex subunit 1B)
- AURKAIP1 (aurora kinase A interacting protein 1)
- B9D2 (B9 domain containing 2)
- BAK1 (BCL2 antagonist/killer 1)
- BCL3 (BCL3 transcription coactivator)
- BRMS1 (BRMS1 transcriptional repressor and anoikis regulator)
- BST2 (bone marrow stromal cell antigen 2)
- CDK2AP2 (cyclin dependent kinase 2 associated protein 2)
- CIB1 (calcium and integrin binding 1)
- CIMAP1B (ciliary microtubule associated protein 1B)
- COMMD5 (COMM domain containing 5)
- COPE (coat protein complex I subunit epsilon)
- CYB561D2 (cytochrome b561 family member D2)
- DHX58 (DExH-box helicase 58)
- DPM3 (dolichyl-phosphate mannosyltransferase subunit 3, regulatory)
- DRAP1 (DR1 associated protein 1)
- FAM174C (family with sequence similarity 174 member C)
- FBXO6 (F-box protein 6)
- GUK1 (guanylate kinase 1)
- HELZ2 (helicase with zinc finger 2)
- IFI35 (interferon induced protein 35)
- IFI6 (interferon alpha inducible protein 6)
- IFIT2 (interferon induced protein with tetratricopeptide repeats 2)
- IFIT3 (interferon induced protein with tetratricopeptide repeats 3)
- IGFLR1 (IGF like family receptor 1)
- IKBKE (inhibitor of nuclear factor kappa B kinase subunit epsilon)
- IKBKG (inhibitor of nuclear factor kappa B kinase regulatory subunit gamma)
- IRF7 (interferon regulatory factor 7)
- IRF9 (interferon regulatory factor 9)
- ISG15 (ISG15 ubiquitin like modifier)
- ISG20 (interferon stimulated exonuclease gene 20)
- JOSD2 (Josephin domain containing 2)
- LAMTOR4 (late endosomal/lysosomal adaptor, MAPK and MTOR activator 4)
- LENG1 (leukocyte receptor cluster member 1)
- LMAN2 (lectin, mannose binding 2)
- LSM10 (LSM10, U7 small nuclear RNA associated)
- LY6E (lymphocyte antigen 6 family member E)
- MPG (N-methylpurine DNA glycosylase)
- MRPL53 (mitochondrial ribosomal protein L53)
- MRPL54 (mitochondrial ribosomal protein L54)
- MSRB1 (methionine sulfoxide reductase B1)
- MYD88 (MYD88 innate immune signal transduction adaptor)
- NFKB2 (nuclear factor kappa B subunit 2)
- NFKBIE (NFKB inhibitor epsilon)
- NINJ1 (ninjurin 1)
- NMI (N-myc and STAT interactor)
- NOSIP (nitric oxide synthase interacting protein)
- NR1H2 (nuclear receptor subfamily 1 group H member 2)
- NUDT22 (nudix hydrolase 22)
- OAS1 (2'-5'-oligoadenylate synthetase 1)
- OAS3 (2'-5'-oligoadenylate synthetase 3)
- OASL (2'-5'-oligoadenylate synthetase like)
- OAZ1 (ornithine decarboxylase antizyme 1)
- ORAI1 (ORAI calcium release-activated calcium modulator 1)
- OVCA2 (OVCA2 serine hydrolase domain containing)
- PARP10 (poly(ADP-ribose) polymerase family member 10)
- PARP12 (poly(ADP-ribose) polymerase family member 12)
- PEX16 (peroxisomal biogenesis factor 16)
- PEX39 (peroxisomal biogenesis factor 39)
- PGLS (6-phosphogluconolactonase)
- POLD4 (DNA polymerase delta 4, accessory subunit)
- PPP1CA (protein phosphatase 1 catalytic subunit alpha)
- PPP4C (protein phosphatase 4 catalytic subunit)
- PSMB10 (proteasome 20S subunit beta 10)
- PSMB9 (proteasome 20S subunit beta 9)
- PSME1 (proteasome activator subunit 1)
- PSME2 (proteasome activator subunit 2)
- RBCK1 (RANBP2-type and C3HC4-type zinc finger containing 1)
- RELB (RELB proto-oncogene, NF-kB subunit)
- RGS19 (regulator of G protein signaling 19)
- RHOG (ras homolog family member G)
- RNF181 (ring finger protein 181)
- SCAND1 (SCAN domain containing 1)
- SCO2 (synthesis of cytochrome C oxidase 2)
- SDF2L1 (stromal cell derived factor 2 like 1)
- SERTAD1 (SERTA domain containing 1)
- SHISA5 (shisa family member 5)
- SHKBP1 (SH3KBP1 binding protein 1)
- SOCS1 (suppressor of cytokine signaling 1)
- SRA1 (steroid receptor RNA activator 1)
- SSNA1 (SS nuclear autoantigen 1)
- STX10 (syntaxin 10)
- TAP1 (transporter 1, ATP binding cassette subfamily B member)
- TCIRG1 (T cell immune regulator 1, ATPase H+ transporting V0 subunit a3)
- TEN1 (TEN1 subunit of CST complex)
- TNIP2 (TNFAIP3 interacting protein 2)
- TRADD (TNFRSF1A associated via death domain)
- TREX1 (three prime repair exonuclease 1)
- TRIM21 (tripartite motif containing 21)
- TSPO (translocator protein)
- TSSC4 (tumor suppressing subtransferable candidate 4)
- TWF2 (twinfilin actin binding protein 2)
- UNC93B1 (unc-93B1 regulator of TLR signaling)
- USP18 (ubiquitin specific peptidase 18)
- ZC3H12A (zinc finger CCCH-type containing 12A)
- ZDHHC12 (zDHHC palmitoyltransferase 12)
- ZNF524 (zinc finger protein 524)
